GO term: negative regulation of transporter activity
Species: Pseudomonas aeruginosa PAO1
Database: Gene Ontology annotations
Description: Any process that stops or reduces the activity of a transporter.
Identifier: GO:0032410
Synonyms: down regulation of transporter activity; down-regulation of transporter activity; downregulation of transporter activity
Parent terms: is a negative regulation of molecular function; is a negative regulation of transport
Aspect: biological process
Evidence codes: IMP mutant phenotype

Genes annotated directly (4):
- nfxB (transcriptional regulator NfxB): involved in, IMP PMID:20373734; IMP PMID:8878035
- nalD (transcriptional regulator): involved in, IMP PMID:17028276
- PA2020 (transcriptional regulator): involved in, IMP PMID:15105120
- nalC (transcriptional regulator): involved in, IMP PMID:15387820
